Set: Metoclopramide
Species: Homo sapiens
Database: Harmonizome dataset DrugBank Drug Targets
Description: A member of the class of benzamides resulting from the formal condensation of 4-amino-5-chloro-2-methoxybenzoic acid with the primary amino group of N,N-diethylethane-1,2-diamine. (Chemical Entities of Biological Interest Ontology, CHEBI_107736)
Link: http://www.drugbank.ca/drugs/DB01233
Set type: drug
Association: protein-drug associations by manual literature curation
Measurement: association by literature curation

Genes (7):
DRD2, CYP11B1, CHRM1, CYP11B2, HTR3A, CYP17A1, HTR4
